TBR1 (T-box brain transcription factor 1)
Homo sapiens, ChEA3 tissue library, colon

Content: genes co-expressed with the factor in samples of this tissue

Co-expressed genes (300):
EEF1DP2, ZNF596, SUGT1P3, ADRB3, UBXN8, NKAPP1, Z97634.3, RP11-81A22.5, SERHL2, CWC15, IL9R, VDAC1P8, GFAP, EAF1, KRT8P46, RP11-260N14.1, HLA-L, PPIEL, ULK4P1, SUZ12P1, LILRP2, C15orf61, GRIN2A, SYT16, BCDIN3D,
TAC4, PAIP2, RP11-43F13.1, PKD1L3, DCP1A, TZMP1, ZDHHC4, SIGLEC11, METTL21EP, ANXA8L1, NPY2R, TIRAP, FTCDNL1, NR2E3, CCDC180, RBBP4P2, KRT18P34, SNAPC5, FAM182B, ST7, PFN1P8, BAALC, SLC71A3P, CTB-134H23.3, RPL23AP32,
PEX5L, CEP164P1, RP3-454G6.2, CTD-2666L21.1, HSPA14, AMZ1, IL31RA, MDP1, RP11-419M24.5, AC092835.2, RGS9, ADAP2, RP11-755J8.1, BRWD1P2, SPDYE2B, XXBAC-BPG181B23.6, ADAM20P1, TMEM231, OFD1P6Y, C20orf204, ZC3H10, AKAP17BP, RP11-480I12.9, NPM1P21, RP11-848G14.2,
IMPA1P1, ZNF705EP, BP-2189O9.2, RP1-274L7.4, TSSK2, SPINK13, KRTAP5-11, RP11-340E6.1, UBE2L2, ACYP2, RP11-15B24.5, RPL23AP11, RP11-343C2.7, GPR146, LASP1NB, RP3-370M22.8, CCDC200, RP11-508N22.9, TMC3, ESRRAP2, AL450992.6, WASHC2FP, ATP1A4, AC000095.12, CDH9,
CCDC150P1, TRGV3, RP11-154D6.2, NFYAP1, CLEC20A, RP11-167N24.3, AKR1C8, RSU1P2, DNM1P51, RFPL2, SMIM2, GOLGA8M, RP11-244E17.1, ZNF705A, MISFA, ENPP7P1, LINC00674, CTB-75G16.1, SLC12A5, AC007875.2, RP11-586K12.13, RP11-100G15.12, ENHO, CRHBP, COX7BP2,
RP11-834C11.7, AC093642.5, RP11-52B19.10, BMS1P7, TDH, SCN1A, TANGO6, RP11-96C23.11, SDHAP1, RP11-113D6.10, CTD-2547E10.6, AC004381.8, CTD-2574D22.6, AC005779.2, SEPTIN14P19, PDPK2P, FLRT1, CTD-2285G11.1, PDZK1P1, TBC1D26, GPR61, CDC50CP, HCG22, PGA5, BMS1P2,
BMS1P3, RP4-809F18.1, CR848007.2, RP11-572F4.1, AC016582.2, DLGAP2, AGAP13P, RFPL1, DNAJB13, SNAPC1, PZP2P, PFN1P4, RP11-353N4.5, HSFY2, PTPRQ, UPK1A, AC092573.2, RPL23AP64, PARGP1, AC002429.5, RP11-440I14.4, AC025263.3, PRIM2, FAM238A, OR6E1P,
XX-FW81066F1.2, RP11-74M13.5, RBFOX1, KCNK4, CLVS2, BMS1P4, RP11-182J1.14, GS1-259H13.13, VIPR2, AP002884.2, RP4-758J24.4, RPS4XP16, RAB40AL, DCST1, BPIFB9P, CLVS1, C5orf67, POLDIP2, SPINK7, GAPDHP63, NEUROD2, SIGLEC6, DEFB131A, CTD-2207L17.1, AP005242.1,
RP11-69H7.2, OR5AH1P, RPL23AP1, NBPF5P, PLD5, CTC-295J13.3, CC2D2B, OR52H2P, RP11-403I13.4, RP11-690I21.3, AC005154.7, NFATC3, HMGN2P38, RP11-100G15.10, KRT8P43, PFN1P3, STAB2, RP11-727A23.8, HOXA6, RP13-210D15.9, RP11-403I13.9, CTXN2, DEFB109B, PPP1R2P1, RP11-481L19.3,
RP11-1221G12.2, DASS-23B5.1, RP11-382B18.5, RP11-369J21.13, GIMD1, NKX3-1, ENPP7P3, CCDC179, MOXD2P, RP11-157L3.6, PARP4P3, ZNF839P1, CYP4A26P, RP13-210D15.4, RP11-84A14.6, ZNF154, GPR79P, GALR3, RP1-172N19.1, FAM25BP, RP11-481L19.2, ANKRD20A11P, LRRC7, DEFB109A, RP3-511B24.5,
MRPL35P3, RP11-15B24.3, OR8T1P, GLUD1P6, HMGN2P47, RP11-885B4.2, ENPP7P7, PGBD4P3, DEFB109D, CTD-2313N18.7, SERTM2, IFITM4P, GTF2IP12, BCORP1, RP11-303G3.6, AC131097.4, RP11-128B16.5, RP11-23J9.7, GS1-124K5.8, CENPBD1P, KIF28P, CCDC192, RP11-64D22.5, CLDN34, AC090958.5,
ENPP7P2, RP11-262H14.11, TRGV1, RP11-119J18.1, RP11-141C7.5, PRSS51, GLUD1P2, ANOS2P, RP5-937E21.8, HMGN2P35, RP11-402G3.5, RPL13P6, RP11-433C9.3, RP11-404P21.9, CMB9-22P13.1, UOX, RP11-123K3.4, HMGB1P35, OR5BK1P, RP11-474N8.9, RP11-574E24.3, TPTE2, TRIM26BP, RP11-23J9.6, GRIFIN
